microRNA set: GO0031340 positive regulation of vesicle fusion
Species: Mus musculus
Database: miEAA, miRWalk GO mature

microRNAs (2):
- mmu-miR-541-5p
- mmu-miR-7b-5p
